Emphysema
Homo sapiens, Rat Genome Database disease ontology annotations

A pathological accumulation of air in tissues or organs.

Identifier: DOID:9002884
Parent terms: is a Pathologic Processes
Child terms with annotated genes: Subcutaneous Emphysema (1); pulmonary emphysema (72)
Evidence codes: EXP inferred from experiment; IAGP association of genotype and phenotype; IEP expression pattern; ISO sequence orthology

Genes annotated directly (26):
- ABCA3 (ATP binding cassette subfamily A member 3): EXP from CTD PMID:26780485; IAGP from ClinVar PMID:20656946
- APOE (apolipoprotein E): EXP from CTD PMID:24096154
- CD46 (CD46 molecule): IEP PMID:21573156
- CEBPA (CCAAT enhancer binding protein alpha): EXP from CTD PMID:29078374
- FBLN5 (fibulin 5): EXP from CTD PMID:12189163
- FBN1 (fibrillin 1): IAGP from ClinVar PMID:25741868; ISO PMID:12598898
- HDAC2 (histone deacetylase 2): EXP from CTD PMID:24040961
- IL17A (interleukin 17A): EXP from CTD PMID:27380433
- KL (klotho): EXP from CTD PMID:9363890; ISO PMID:9363890
- MCAM (melanoma cell adhesion molecule): ISO PMID:23649916
- METTL3 (methyltransferase 3, N6-adenosine-methyltransferase complex catalytic subunit): EXP from CTD PMID:33660100
- MMP1 (matrix metallopeptidase 1): IAGP PMID:19293200
- MMP9 (matrix metallopeptidase 9): treatment, ISO PMID:22633097
- NFE2L2 (NFE2 like bZIP transcription factor 2): EXP from CTD PMID:20133372
- NFKB2 (nuclear factor kappa B subunit 2): IAGP from ClinVar PMID:25741868
- NOS2 (nitric oxide synthase 2): EXP from CTD PMID:24465666
- PPP1R15A (protein phosphatase 1 regulatory subunit 15A): ISO PMID:22675432
- PPP2R2A (protein phosphatase 2 regulatory subunit Balpha): EXP from CTD PMID:22223484
- PPP2R2C (protein phosphatase 2 regulatory subunit Bgamma): EXP from CTD PMID:22223484
- PPP2R5A (protein phosphatase 2 regulatory subunit B'alpha): EXP from CTD PMID:22223484
- SERPINA1 (serpin family A member 1): EXP from CTD PMID:25579632; IAGP from ClinVar PMID:10194472; IAGP from ClinVar PMID:14767073; 3 more
- SERPINE2 (serpin family E member 2): susceptibility, IAGP PMID:21067581
- TIMP1 (TIMP metallopeptidase inhibitor 1): treatment, ISO PMID:22633097
- TNF (tumor necrosis factor): ISO PMID:15805183
- TNFRSF8 (TNF receptor superfamily member 8): EXP from CTD PMID:29984229
- TP53 (tumor protein p53): EXP from CTD PMID:22276220

Further genes annotated to more specific terms (64):
ADIPOQ, AGER, ALB, BLOC1S6, CCL11, CCL2, CCR5, CHI3L1, CLPTM1L, CSF3, CST3, CTSS, CX3CL1, CXCL1, CXCL10, CXCL3, CXCL5, CXCL6, CXCL9, CXCR3, CYP2A6, DEFB1, EDNRA, EGR1, ELANE,
ELN, EPHX1, FGA, FSTL1, FUT8, GCLC, GSTM1, GSTM3, GSTP1, HHIP, HMOX1, IL13, IL17RA, IL18, IL33R, INS, ITGB6, JUN, KEAP1, MMP12, MMP2, MUS81, NFKBIA, NOS3, NQO1,
PGF, PPARGC1A, PTGER2, PTGS2, PTMA, SCNN1B, SFTPC, SMO, SMPD3, SPINK5, TACR1, TGFB1, TLR2, TLR4
